# multiple mitochondrial dysfunctions syndrome 9B

Organism: Xenopus laevis
Source: Alliance of Genome Resources disease annotations
Evidence codes: IEA electronic annotation

A multiple mitochondrial dysfunctions syndrome characterized by optic atrophy and/or auditory neuropathy variably associated with developmental delay or regression, global hypotonia, pyramidal and cerebellar signs, and seizures that has material basis in homozygous or compound heterozygous mutation in the FDXR gene on chromosome 17q25.

Associated genes (2):
- fdxr.L (ferredoxin reductase L homeolog): implicated via orthology, IEA based on FDXR (Hsa)
- fdxr.S (ferredoxin reductase S homeolog): implicated via orthology, IEA based on FDXR (Hsa)

Identifier: DOID:0070736
Synonyms: FDXR-RELATED OPTIC ATROPHY MITOCHONDRIAL DYSFUNCTION SYNDROME; MMDS9B
Parent terms: is a autosomal recessive disease; is a multiple mitochondrial dysfunctions syndrome
